# HNRNPK (heterogeneous nuclear ribonucleoprotein K) (part 1 of 2)

Organism: Homo sapiens
Source: TFLink, small- and large-scale evidence

Targets (5585):
CARHSP1, CDK4, ZNF606, EPAS1, RAB4B, DECR1, THNSL2, ACTB, SNAPC5, CROCC, RAPGEF4, ARHGEF11, ETS2, ITGA7, MAPT, ANTXR2, AKAP10, PKNOX2, CDC14B, MOCS2, ILRUN, KDM5A, CACNB3, KLF7, C1orf105,
PRKCA, ANO7, EEF1A2, CAPZB, GPANK1, CACNA1H, SNTB1, GDI2, MRPL41, OLA1, RAB37, PPP6R1, MEA1, MRGPRF, VNN2, PCOLCE, GNAS, RFX3, FBXL13, RUNX2, MBOAT7, MAT2A, COG1, IQCB1, PAH,
LGR5, CLPX, SMG6, LGALS3, NIT2, UBE2F, STK32C, AURKC, DCTN5, ARHGAP21, TFAP4, ERCC1, OTUD4, BCR, GFPT1, OGG1, ZBTB34, MON2, PLEKHH2, FBXO46, CBX2, TCEA1, TESMIN, PPP6C, NAGK,
CSPP1, INSR, FXN, GFI1, AMHR2, SH2B1, NSMCE1, CHEK2, GUSB, HPDL, SCN4B, IQCK, PLD6, SNAPIN, CPM, LHX3, PDCD6IP, AP5S1, ESRRA, S100A10, PAICS, NUP205, NUDT22, SLC44A1, CHEK1,
B3GNT4, CNIH1, ZNF24, MSRB2, TMEM177, C2orf76, FASN, FAF2, MRTO4, PCTP, NFKBID, ABCA5, BLMH, PAIP1, PDCD6, SF1, ZNF212, SPATA6, CYB5R3, IGSF8, SLC52A2, CRTAP, MPHOSPH6, RAD9A, CAPN13,
PIGG, BICRA, PYM1, ZNF507, SART1, ZFP30, RASL11B, ZDHHC5, ARSI, IQCE, TMEM132E, RAB8A, TGFB1I1, NPR2, AIRIM, AR, HES1, ZDHHC21, ZCWPW1, CEP131, ZNF217, OCRL, SEMA5A, SLC16A3, TLCD4,
STX3, KASH5, FAM222A, PNKP, YDJC, UBA3, ME1, STXBP6, UBE2D3, ARMH4, LCA5L, DOCK6, GCFC2, TAF4, PAPPA, ENOPH1, LPGAT1, YPEL3, CXXC1, NPLOC4, SSBP3, CPTP, ANKRD40, TIMM17A, ABCB6,
HOXD9, MGME1, CIC, PROSER1, TMT1A, RHOBTB3, GSTZ1, AAK1, PLXNC1, ST6GALNAC1, PLCB1, SALL2, MAFA, TRIP4, TSHZ3, SLC26A11, ABCA6, EEF1AKMT4-ECE2, AK4, SLF2, DERL2, AKR7A2, SMARCA2, FBN1, RAB9A,
PRSS35, PRKAR1B, METTL22, GTF2E2, RUMY2, KMT2E, KLF6, USP14, NRF1, SH3BP4, RMC1, MSANTD3, APBB2, CCM2L, CRYAB, CUL9, HNRNPU, USP38, ZFAND5, SLITRK5, DBI, ARHGAP45, RPS6KA3, RBM14, C7orf25,
ZFAND2B, KIF5A, RIMS2, C6orf132, KIF7, TNFRSF1B, ASTN2, FICD, JMJD7, SNAPC2, MTRFR, SNUPN, CLK2, TUBA1C, SDHAF4, C18orf54, IGF2BP3, DLGAP3, ACER2, RNF167, MED4, EEF2KMT, GULP1, AACS, PATZ1,
ENTPD1, ASMTL, YWHAQ, ARHGAP22, DHRS4L2, SLC66A2, MLLT1, RNF121, INKA2, MKKS, DRC8, PLAAT5, CCT7, ZNF526, DNPEP, NTRK3, FMNL3, SCNN1G, SLC6A8, FIBP, MBNL3, MEMO1, OMA1, PIGL, ARRB2,
TCTN1, MCIDAS, RNF207, WFDC1, RBPJL, HLCS, PTH1R, PRR36, SNX7, DDX55, HNRNPD, BPTF, MYBL1, FDXR, TSPYL2, SIPA1L1, UBE2S, AFF1, OSBP2, NFATC4, ARL1, NRXN1, TSC22D4, SMAD2, KIZ,
FAM216A, DMGDH, SLC30A3, STEAP2, SP4, GAS6, ADAMTSL5, ADGRE3, CTU2, MBD5, WASF1, BAG3, SIGLEC15, HNRNPUL2, ZNF641, USP45, BHLHE40, EPHB4, B4GALT6, PSMB9, SMG1, CNTN5, SEC63, RBM6, VASN,
AK6, LRRC37B, MIF4GD, FAM110A, KATNAL2, TCERG1, DEDD, CCDC110, BUB3, SH3D19, NDRG1, CLN6, CIAO2B, P2RY1, NRIP1, RPS6KC1, SLC43A1, EBP, DCHS1, TM2D1, HJURP, UBAP1, SLC39A4, FHAD1, PLCXD1,
KXD1, EEF1A1, SEPTIN2, ZNF721, UNG, HOXC6, GIPC1, DCTN2, DCAF15, TM4SF19, DEGS1, WWC1, XBP1, YTHDC1, RCC2, GLCCI1, CPSF6, ALG3, IL12RB2, UBTD2, PXYLP1, LRCH1, VSTM2B, SPSB2, BAG6,
MKRN2, TUBB3, ZC3H7B, SMAD5, HPF1, FGFR3, AGPAT3, HACD2, POMK, TCAIM, NRTN, FOXM1, SLC35A4, DRAP1, ECI1, DIDO1, PABIR2, LRFN2, ANO10, TSPAN9, PACS1, RAB11FIP4, LHX1, PRPF40A, GVQW3,
ATP13A3, NYAP1, EME2, FAM222B, AXIN2, DENND4B, ZNF202, KLC1, SEC22C, DNAJC28, PDCD1, CIMIP2C, GDPD5, GPR137C, UBB, AURKAIP1, CCDC7, MMADHC, VEGFC, DDX31, CPNE7, CKB, NFATC2, ESYT3, LIMS1,
CDV3, SCNN1A, PLEKHG3, RAB1A, CACNA1A, TNS2, SNX33, BNIP2, TAFA5, LDHA, SLC68A1, BAHCC1, KCNK6, KIAA0586, PAX8, COPZ2, USB1, KMT5C, MAP3K13, WNT6, TDP2, PAQR7, STARD9, ARMC2, WBP1L,
AUNIP, ZNF688, IRF2BPL, KIAA0319, EXOSC8, PRODH2, YY1AP1, ERCC2, ZBTB16, PARP16, MPP3, PHYH, RNF166, ERI2, SYT3, UNC80, FAM168A, DDX51, ATXN7L1, WFS1, LYRM4, PRMT1, UBE3D, PPM1D, ZBTB2,
GARS1, SSH2, TBXAS1, FOLH1, NEK10, MAN2B1, HINT2, CX3CL1, OSBPL5, ADCY6, NKTR, POMZP3, TMEM91, NOD1, STON1, MTCL1, PRRG1, RBCK1, DNAH9, PHLDA3, TAFA2, G0S2, UBE2G1, LRRC41, SLC50A1,
UTP4, ANO3, SPACA6, PAK1, HELZ, CMBL, NXN, PER2, LRRC47, CADM1, RASAL1, ALDH18A1, FGF20, PIGB, PBX1, DNMT3A, NPR3, STK11IP, PHF7, SMARCA4, ZNF677, ZNF423, COLQ, ZNF784, RNF32,
KLHDC1, KIF21B, UFL1, DUSP9, PUSL1, BAIAP2L2, GATAD2A, ARRB1, UGDH, UQCRC1, FLNA, ZDHHC8, GRM8, STAT1, CTBP2, MGST1, ANKEF1, EEIG2, DENND6B, CNBD2, SERF2, ARHGAP1, TMIGD3, TAS2R42, PYCR2,
NVL, BHMT2, FZD6, NABP1, SIX4, SPRED2, SVIL, HSF4, CNOT8, CDC25C, DAB2IP, ACBD4, DDI2, IGSF3, CHML, NTNG2, FUOM, ITPRIPL2, MAF1, HDAC2, MGAT4B, WRNIP1, TRIB1, MAP3K1, RNF217,
EED, STN1, CERT1, SLCO2B1, VAX1, NIPA2, FOXA2, LONRF3, PIGX, OCLN, ZNF219, PASD1, TIPIN, HSP90AB1, PHKB, CDC25B, SLC44A2, NDE1, PRKACA, SIK2, PELI3, JMJD4, TSPAN14, CILK1, VPS37D,
TMEM120A, CERKL, PLPP5, AOC3, VAMP4, HECTD1, FOSL2, CLSTN3, ENTPD4, TAF1B, CTPS1, DCLRE1B, BRAF, RASA1, C14orf119, CHSY1, MKLN1, CLU, YARS1, GAP43, SIAH1, GTF2A1, PLCXD2, CNIH3, CLIC4,
SAR1A, REPS2, MME, NME3, GPR52, SLC35B2, FOXK1, CA10, SYNRG, GRHL3, EI24, LSS, PRDX2, B2M, SLC9A2, PMAIP1, HERC5, SUN1, MIDN, RAP1GDS1, EIF4EBP2, MSH5, HMGB1, VPS26A, SSR1,
USP37, RRP1, FNIP2, CAMK2N1, TCF7L1, SGK1, POP4, EXTL3, DDX39A, EPOR, CREB5, RCAN3, GPD1L, RNF11, LAMTOR1, TRGV2, ZNF846, UBXN2A, CCDC69, NKRF, ETV3, SLX9, CFAP251, KAT2B, PPHLN1,
RERE, HS3ST5, ZCCHC10, UAP1L1, SHANK1, MFSD12, RUNX1, ARHGAP24, RASIP1, TLK2, GABARAP, ANAPC16, ARPC4-TTLL3, NRBF2, POC1B, MTRR, GRSF1, TMPRSS7, PLIN2, PTPMT1, EDF1, POLD1, ACTN1, AHCTF1, RABEP2,
CHFR, INHBA, ARTN, VPS13A, RAB4A, RBX1, MYOZ3, MEF2B, GALNT7, ISL2, RAPGEF5, EIF3I, RCC1, NEXN, ZNF786, PRKAG2, GABRA2, JMJD1C, CMTM6, CCT6A, ATF1, COX17, HLA-DMA, LRIG1, PEX3,
PPIC, AFMID, SCARF1, ZNF652, DHRS2, HMGA1, ASAH1, ITPKB, SLC16A1, RABGGTA, SORBS3, SLC38A2, PRMT7, RAPH1, COPS7B, STIM2, TSEN54, ABCC10, EID2, ALDH1L2, PTMA, MAGI3, ZKSCAN2, RFC2, MRPL14,
TMBIM6, NXT2, LAMC3, PIGW, NKAIN1, KIF17, CCDC83, ARMC10, ABCD4, IDUA, E4F1, ASPHD1, LIMA1, PTPN12, BRF1, SLC5A7, KYAT1, MRPL40, PIP4K2B, FSIP2, MCPH1, HMOX1, HUNK, PPM1B, FAM86C1P,
IRS2, TECPR2, VPS16, HLTF, TDRD7, BSG, GOLGA7, TMEM221, SLC35A1, GABPA, NDUFAF3, PARVA, FGGY, TMEM14C, NAA60, TPMT, HDAC7, TGFBR3, TMEM131L, SOAT1, CHST7, MICAL3, STRBP, ICE2, PACSIN1,
NCOA3, NXF1, JAK2, ZNF467, EMC1, SERAC1, CSAD, GNG4, COMMD8, DNHD1, ANKRD17, UBTF, FGD1, LOXHD1, AMMECR1L, RAP2B, STX11, B3GALT6, FADS2, RHOC, ZNF575, BCL6B, PSEN2, METTL17, MMD2,
PSD, PLPPR2, SLC7A6OS, DR1, TTC19, SLC16A10, IGHMBP2, INO80, TRABD2B, MANSC1, CDK3, MXI1, PEDS1-UBE2V1, EMX2, ONECUT2, ATP9B, TYRO3, TMEM39A, PPM1A, PPP1R2B, ZNF765, IMPA2, RRP8, MBD2, EDDM13,
CD63, NTN5, DLG4, CLASP1, MACROD1, RLF, NPAS2, UBE2R2, PER3, LRRC31, RIT1, ETNK1, RIF1, RADX, DENND2B, C17orf58, CRIP2, RAB11A, WDR46, USF2, PHOSPHO2, RSPO4, SH3GLB1, KYAT3, DCAF11,
TNRC6C, FHL2, CD68, TEKT2, FBXL19, GTF2IRD2B, CEP120, PIGO, LRRC8D, USP36, SGMS1, MROH7, AGL, MT2A, GID8, PCBP2, SRSF12, UIMC1, CNOT1, NOXA1, HNF4G, ENTREP2, STRN3, SLC15A4, HEXD,
HSBP1L1, MYO18A, ATRN, FAM217B, AMMECR1, SDF2L1, MOB4, BMS1, LAMA5, FAM20A, SLC3A2, DPM3, GPR37, ERBB3, TPD52, MEIS2, ANKRD9, MUS81, GPR17, BCL9, FXR2, AJM1, PSMB8, ZNF7, CRY1,
AKAP7, ZNF280D, KLHL36, PIGP, PTK6, HMGA2, HMGCL, PCDHAC2, FRMD5, ROBO2, TGOLN2, BCORL1, YPEL5, TMEM256, SEC22A, SEMA4C, MGRN1, SLITRK3, TRAPPC3, RTKN2, CFAP43, SAMD11, STK40, PUM1, WIPI1,
IHO1, ORAI3, HSPA1A, CDC37, PAX7, METTL8, MED10, MYL6, COTL1, POLN, THEMIS, CAB39L, SLC11A2, STAT3, SLC37A3, ABITRAM, P2RX4, ENTPD8, FGFRL1, C5AR1, G3BP1, KLHL18, CRIPT, CLDND1, SLAMF1,
DHDDS, POLR3D, GNA13, PUM2, ROBO3, BLOC1S2, POLA2, LRTM2, ZSWIM6, LRRC61, METTL25, SNX4, RSPH6A, YTHDF2, ACD, TAS1R1, FOXC1, TP53I3, CYB5D1, DPP10, TRIM8, MAP1A, PNCK, TP53TG5, HTR6,
RABL2B, PJA2, USP22, TRIM67, VPS13C, SLC25A33, KPNA6, CHD3, DNAJB4, PPP2R2A, ZNF536, SIX1, DVL2, COL1A1, PSAP, ZNF71, ANAPC11, CSNK1E, SEMA3A, MFSD6, AGAP2, DNM1, TIMP2, LRP6, IFT25,
NFAT5, C9, HAUS4, ZBED8L, C8orf88, DNAJB5, ODF2, CPSF7, DLG1, SH3PXD2B, ARIH1, SLC13A5, MAML2, NR1H3, RPS17, PANK2, DGAT2, TP53BP2, TMEM234, CRYM, ADGRL1, TBC1D13, ABHD5, MCF2L, SLC4A2,
LYRM1, SPEF2, DNAH2, SUPT3H, TRNP1, PKP2, PRPF40B, GRK6, CPD, DYNC2H1, ZCWPW2, GABBR2, SHPRH, ABHD1, NACA, MAD2L2, PORCN, TEPSIN, MFGE8, PARD3, KCNIP3, EMC3, PHF1, ADRM1, VPS35L,
RASGRP2, ETV2, MTA1, NDUFB10, FAM162A, ABR, DKK1, UNC119, CD2AP, COQ8B, ACSS2, CDK5RAP1, TMEM217, ZNF384, NFS1, NPEPPS, ATE1, TWSG1, ATOH8, SERPINB1, VSIG10L, NKX6-1, SCAND1, CBL, UFSP1,
ZNF687, TPI1, YKT6, DNAJA2, PLEKHG4, STMN3, ADARB1, H3-3A, IL17RA, CNRIP1, MTMR2, SNAPC4, SPOPL, TPM1, RWDD3, BEST1, SMCO4, TEF, SPESP1, CBFA2T3, YWHAZ, KRIT1, FUNDC2, NYX, SNX8,
UBE2F-SCLY, ZNF148, FOXG1, DNAJC11, MSMP, GNB1, RPP25L, WDR26, TBCB, EEF2K, SNRNP200, DZIP1, SDHAF2, PET117, NR4A3, ZNF624, CHD5, HOXB2, ABI2, MIEF1, COMTD1, PABPN1, RAP2C, ETS1, AKAP1,
GLT8D2, ASNS, CERK, LRRC32, MAP2, EIF4A2, PHF21A, HYAL1, NCBP3, KLHL23, LRRFIP2, ATXN7, CDCA2, TEX10, LHX2, ZHX1, RXRA, GPSM2, SGO2, MZF1, ZSWIM7, ANXA3, GSS, FTO, PNRC1,
CPNE1, NAA40, HBB, PROX1, NDUFS7, OXLD1, TRIM22, SUCLG2, NSD2, OSMR, GJB2, HOXA9, WDR35, CCDC85A, SAMD4B, RABGAP1L, XTBD1, SSC4D, PLCD3, COMMD1, PPM1F, SCUBE3, KIF25, CCBE1, NOVA1,
ANO6, P3H2, VTI1B, HES6, CABLES2, CARINH, HERC6, RNF20, LMAN1, HECW1, FAM50A, LBHD2, CMIP, OSBPL11, TBC1D31, MINPP1, KCTD12, FTH1, TIAM2, MAP3K8, CTNNBL1, SORCS2, PPP1CB, RPS15, CALML4,
DENND1A, VSTM2L, MRPS7, CCDC194, ORMDL1, USP10, DLX1, FGF2, R3HCC1, GALNS, NOL7, WDR4, NUDT4, POMT1, TXNRD2, PPARG, PDLIM2, GOLGA8B, FHDC1, EOGT, ANP32A, SMO, LRRC9, ATL2, C5orf63,
DPP6, ISM1, SMG7, ATP6V1G2-DDX39B, UHRF2, RPS12, SUPT6H, SUPT4H1, BMAL1, MTMR12, AP4S1, CLCN7, CNTLN, POC1A, HM13, MDFI, FIGNL1, NEMP1, SUSD6, CENPP, ANAPC4, XRCC5, TRIM62, TOX4, KCTD18,
RRP36, CAPS2, CPNE4, VGF, KLHL32, RPS6KL1, FAM177A1, CRTC2, PPIG, FAM3A, FKBP5, CRABP2, AVPI1, RNF6, FCHSD2, LGALSL, SINHCAF, CMC1, TIPE3, REXO5, NLGN1, SLCO4C1, AHI1, GID4, ELOVL1,
CORO7, ADAMTS3, TSGA10, LTBP3, SNX32, IL36RN, PLXNA4, ARID3A, MYCBP2, MEX3A, RAMP2, GPR176, IPO11, PRDM16, NXPH1, TMEM92, VSTM2A, ARL3, LMBR1, EARS2, WDR72, EIF4A1, CCDC125, RHOT2, EPC2,
PPP1CC, ZMAT3, PTCH2, USP19, TRIM6-TRIM34, ARHGEF19, PLS1, DEF8, XYLB, NDUFA7, TARBP2, SAMD14, KCNAB2, SEC24B, MRPL54, RASSF3, PRICKLE4, PALM2AKAP2, KLF4, DMP1, ATG16L2, HOXC9, SYNGAP1, ACTR3, SREK1,
GUCY1A2, PPM1K, MELK, CEP128, PRELP, TRAPPC1, NRGN, PHKA1, IFRD2, PIK3C2A, R3HCC1L, DNAJB2, TRAPPC14, TSPAN17, CLK4, IRX3, ATXN1, HARBI1, PYGL, METAP1, PDE10A, PRDM2, ATF5, TSLIG3C, TMEM60,
TSSK3, ANKRD11, METTL23, THAP6, KCNH5, C14orf93, CFAP210, WSB2, HOXA2, PIGA, SMS, HIPK3, CLK3, MORN5, HOXA4, STAG2, ATAD2B, TMEM145, R3HDM2, ACTR6, NR2F6, CCAR1, PITRM1, SELENOO, TBCEL,
PALB2, LIN54, PRRC2A, SHFL, FAIM2, LRRC8E, PTGFRN, CHCHD1, DENND2A, GLTP, CHMP4B, ABCF1, FSCN1, ZBTB49, KDM1B, TREX1, CDKN2AIP, ATG13, SLC46A3, ZNRD2, SGCE, TMED2, FOXN2, OSBPL8, GPS1,
ADAM18, CUL1, SBDS, ARHGAP5, MEGF8, HS3ST3A1, RAC1, TTYH1, TMEM50A, ZDHHC11, ASB3, ADPRS, TXNDC11, CDYL, COPS6, HACE1, AAMDC, ARHGEF40, TMEM74B, LSM4, KRCC1, POLR2I, CDC42EP4, TLX2, TMEM248,
RNF114, FBXW8, CGN, MBP, ALKAL2, CREB3, ADAMTS5, NLRC5, SRC, TGFBR1, FAM133B, GIGYF2, BDNF, DCAF6, KLF16, MROH1, UPP1, HOMEZ, HMOX2, RTTN, PDP1, SYNGR3, CST3, H2BC5, EIF4G1,
RCN3, PSMG4, SYNE1, POR, MAPK1IP1L, MZT2A, TACC1, CRELD1, TRPC3, FAM228B, CCNE1, HRK, LARP7, TUBB2A, MCTP1, MAN2B2, ZNF770, AMPD2, SEPSECS, RNF141, CTR9, GGPS1, TBX3, SYVN1, VSX1,
ZBED1, FBLIM1, OTUD7B, PC, TMEM64, SAP130, RHPN2, LONRF1, ARHGEF39, PTPRG, XPNPEP1, CNN3, OPN3, DNAJC17, BCL7C, AVPR1B, KBTBD8, AGK, BIRC7, NCOA6, TNFAIP8, PHAX, DHCR7, TFAM, CEP350,
HMMR, GPR153, DDX25, SMG9, G3BP2, DOLK, RASSF10, CASP2, ZNF76, GNA11, ARHGEF16, PLK3, SDF4, RPS19, MAF, CDCA7, ARL8B, MADD, SLC25A37, KRT8, ESPN, ZBED5, SMIM36, RSAD1, WDR31,
CDK12, RRP1B, CDIPT, ZFPM1, EFCAB13, LRRC4, BEND3, GYS1, RIMKLB, CEP78, SERGEF, FOXO4, CAPRIN2, ZMAT1, HNRNPC, DIABLO, HMGB3, ARID5B, PDCD4, L3MBTL2, CHRD, STAU1, TTLL12, SLC22A5, XPA,
ODC1, JUN, USP15, SYCE2, CIPC, OLIG1, OPA3, L3MBTL3, IL2RB, PIK3R1, HDGFL3, MTHFD2L, BCKDHB, SF3B6, TAF6L, MORF4L1, CHCHD7, LRRC37A3, AKIRIN1, TXNDC12, RIPPLY2, SLC6A6, BCAR3, WASL, B3GALT4,
PLEKHO2, MEF2A, HPCAL1, ZNF639, HIF1A, RNF40, HPS4, TUBB, HDHD2, SPOCK3, POGK, IRGQ, MPP1, ASPSCR1, NCOR1, DEFB126, P4HA3, NMRK2, LRRC42, SHC2, ZNF408, SQLE, C11orf68, SLC66A1, GNAO1,
MCM3AP, TMEM18, FIZ1, EMCN, CAV1, DDX54, TREX2, ADORA1, SOCS4, TTL, SPRY2, CAMKK2, ZAP70, NSUN5, ME2, ANKRD66, DMRT3, TUBA4A, RGS7, SKIC3, CCT6B, H6PD, SLC31A2, SIPA1, HPS6,
IPO13, LIN28B, KDM4C, ACSF3, YWHAE, TMEM161B, RHOBTB2, RFNG, PSD2, ZNF706, TASOR, JPT2, TRIO, THAP12, TNKS2, FBXO42, MSRB3, ZNF462, IMPACT, UBE4B, DTWD2, DEPDC4, HBP1, HP1BP3, PPIE,
PCBP4, MIA2, DAPK2, FBXO5, MN1, TCF7L2, TMEM178A, HAPSTR1, SLC7A7, KLLN, CYB561, LATS1, SOS2, WWC3, DUSP26, GNG12, ABHD14A, RBM28, ZIC2, CCDC3, PPFIA3, SRGAP1, ACVR1, ENO3, ANP32B,
EDEM3, NEIL1, QKI, OBSCN, SRRM1, EVI5, STX2, ZNFX1, MAST4, SYNDIG1L, MTMR11, ABCA2, DAP3, ZC3H18, LSM14B, METTL13, TP53RK, PTPRF, RPL7, RAB40B, ARHGEF4, SSH1, TSEN15, SLC5A3, CHTF8,
CACFD1, HSPA6, CCDC186, CLIC5, OSBPL9, ABCG2, PDE2A, ZER1, ABHD12, MEAF6, RFX7, KNOP1, SURF1, GSE1, ZSWIM8, PPP1R16A, ATP2A2, BCAN, PIK3CB, COL9A1, SEC13, ITGB7, HPS1, FKBP10, TPCN1,
LRP12, MIEN1, CCDC59, GNAI2, SYNJ2, AMPD3, ACOT13, ST13, POLR2B, COL9A3, SCLT1, MROH8, CEP55, TRMT61A, NOP2, RIMS3, WNK1, CACNA2D2, ALDH3A2, TMEM63B, PCDH20, KCTD9, FER, ZSCAN5C, UBE2L5,
RIDA, CYP2E1, MTERF4, DHX35, KAT6B, CCT4, RNASE10, C1orf174, IER5, ARID4B, PPP1R7, INTS1, RANBP1, PDE9A, SLC35F5, NMT1, DENND4C, ZNF621, C10orf67, COXFA4, ERMARD, CYBRD1, CHST3, DPH7, PGF,
SLC25A45, SLC25A25, ELFN2, CRLF3, CENATAC, TUBG2, KDM4B, AS3MT, ASL, TEX14, MBD3, NUP155, PRR5, SOCS3, HEXB, TAS2R1, FAM151B, NAAA, APP, PLOD1, SNX2, PALS2, MARCHF8, PHRF1, ABRAXAS1,
SPSB3, KATNBL1, HIP1, VPS35, ZNRF1, SARAF, DISP3, MYBL2, TMEM50B, GRK4, GADD45GIP1, TNFSF12, HAUS7, FARS2, MBLAC2, FBF1, HJV, ACAT2, QPRT, RSPO1, CDK17, AADACL3, MMP15, CELF5, TRUB1,
AP4M1, PPM1L, NUDT19, CAND1, PTBP1, TSC22D2, KCNC3, PABIR3, COPS5, UPF3A, DYRK2, ATP9A, GOLGA7B, GPAT4, DDX17, AKIP1, NUB1, PPARA, DCBLD2, RNF4, GFI1B, WDR25, PRRT1B, SEC23A, LRRC8C,
KLHL27, RETREG2, CFAP119, RIPOR1, SYCP2, ZNF804A, NCDN, BIN3, LAMA2, ZIC1, TSC22D1, PITX3, CALM3, SLC29A1, CARD19, CCNE2, IGF2, DBNDD2, RGL2, CAAP1, TOX, MRPL51, CDKN2C, RAB2B, UQCC5,
CCDC78, OSBPL3, N4BP2L2, BAP1, ZNF316, GMFB, PAQR9, ADNP, WT1, TRERF1, PRELID1, ZC3H11A, CCDC158, KATNB1, TMEM52, PSCA, PRKG1, ZNF593, MRPS33, APBA3, CCDC66, TTC9C, CDH23, LZTR1, CPNE2,
TNIP2, ANXA11, NEDD4, BAZ2B, TRPC4AP, ARPC4, PDZD11, SLC24A1, TMEM62, DAB2, ZNF436, TRIB3, GJA3, ASPH, KCNT1, CPSF1, ZNF567, HOXA13, NECAB2, CSNK1G2, UNC119B, TLCD3A, NSFL1C, KCTD6, DNAH5,
KALRN, MBTD1, PRSS33, COXFA4L2, ZNF843, ZBTB35, MARVELD1, NPRL3, IRF6, ERICH1, CAPRIN1, PGS1, VANGL2, ATXN7L3, ACTL6B, COXFA4L3, MTHFSD, RDH8, SIL1, ARSD, LHFPL2, RPLP2, CPEB1, SEMA4B, FOXO3,
RILP, CLTCL1, PTPN9, AGRN, CELSR2, CDC42BPB, CBX6, RBM38, SYAP1, POU2AF3, SRSF2, VMAC, GPHN, SEMA4D, PDXDC1, CLYBL, XIAP, SLC25A22, DPYSL3, TYR, NRM, ITGB1BP1, ESD, LRP1, TMEM45A,
NDUFA11, PPM1E, DGCR2, DEPDC1B, MRPL38, PLEC, ZNF609, DLG5, USF3, TMEM134, GOLGA1, HYAL3, AKAP6, RBPJ, KDM6A, KRT80, DOC2A, CELF6, BICD1, FTCD, RDH10, OLFM2, GRID1, FKBP8, PASK,
MINK1, RAD51C, DAP, ZNF28, ELAVL3, D2HGDH, SLC9D1, ARID3C, CSK, HDAC4, EIF5A, DCAF17, TMEM229B, ZNF74, NELFA, KRABD2, SATB2, RMP64, USP3, TMEM127, GFPT2, GABBR1, SLC6A13, SND1, TMEM187,
POU2F1, ZMIZ1, PDIA5, CBX4, DDX23, MED9, SOWAHD, MDC1, TEAD3, HS1BP3, IKZF4, CPXM1, UTP15, HAND2, USP49, DIPK2A, PIK3C2B, GCAT, YIF1B, NXPH3, DNAI4, TOE1, YAP1, AP5M1, EZH1,
DCAF5, RUFY3, RAPGEF2, SECISBP2, METTL27, HECTD4, PTPRJ, CAND2, UBE2W, COG2, ADPGK, LRP5L, EEF1AKMT2, BRD7, AP1S1, MTPN, HSPG2, UVSSA, SUV39H2, FAM171A2, TMEM87B, GDF6, DLGAP4, SMTN, TSNARE1,
PAK4, SEC61B, TTLL10, TRMT10A, CENPBD1P, SECISBP2L, TRIM17, TIMM22, GLIPR1L2, ADSS1, RTKN, CEP135, TRIM2, ASCC2, TSLIG1, UBXN4, SARS1, ZBTB7B, MAST2, KAT6A, FOXO6, TANGO2, PDIA3, LAMC1, VDAC2,
UCKL1, DAZAP2, TFE3, ENC1, DYSF, CENPA, NPDC1, EVL, EXOSC10, S100PBP, H1-4, FDFT1, SPG21, POLD2, BDKRB2, TALDO1, POLM, AGBL5, EPN2, DCUN1D4, KANK2, XRN1, ROR1, HYOU1, SP6,
ZBTB24, KAT14, FILIP1L, SLC29A4, CIMAP3, MRPS31, PDE8B, CCDC42, COX20, DDAH2, ALCAM, KDM5B, FOXJ2, DAGLA, MAPRE2, ING1, ZCCHC24, TSPAN18, ID1, OGDH, ZDHHC12, CCNY, C6orf136, DLG3, DUS1L,
SPC24, SCAMP2, CPZ, ORAI2, PLEKHB1, RASD1, RASSF5, TSKU, TMEM267, NLRP1, MUTYH, MGA, CBFA2T2, PANK4, FAM174B, IPO5, MRPL39, ARF3, CYFIP1, PPP6R3, ESRP2, CHGB, ATP6V1C1, LMO3, TCF19,
PARD6A, GADD45A, UNC93B1, CPLX1, INPP4B, GFUS, CEP57L1, PPP5D1P, DENND11, SENP3, STAT6, PKM, GATA6, ZBTB44, IRF7, UBQLN2, FBXW7, PEG10, NNT, PRDM10, TP53BP1, NOX5, FLVCR2, C7orf57, LARP4B,
POU2F2, PIAS1, ZNF197, UBXN2B, ETV4, ATP6V0D1, SH3GLB2, PLCZ1, DNLZ, FLT3LG, NCAPH, ROCK2, SEPTIN5, ERCC3, PGBD5, PGM5, TBC1D5, WWP1, HMX2, ZFYVE19, DDX39B, NXNL2, KIF26B, POMT2, SRRM2,
LINS1, UBAP2L, AMDHD2, KIF13A, ZFP62, PGM3, AP3B2, ANKRD50, CLTC, SNORC, NFE2L2, CUX2, TMEM94, TFRC, PTPRU, MYO19, ATP11B, OR13C2, GPR6, FKBP4, CFAP52, KLK1, ITGAE, UBC, INPP5F,
MLF2, NUDT2, DMXL2, MAGI2, KLC2, CRIPAK, NCAN, ZEB1, KPNB1, LSM3, EMD, SLC1A4, GATA2, CAPNS1, VCP, TRIM52, AKT2, CEACAM21, BORCS5, AKAP11, WDR82, NDUFAF6, MACF1, MDFIC, HAAO,
ALAD, UBE2Q2, ZFAND1, PKMYT1, LIG4, CUX1, DYNC1I1, RHCE, PRRC2B, SLC25A6, C19orf73, SATB1, SEMA3D, NOL4, KRI1, DUT, MBOAT1, NOP14, ARHGDIA, SPHK1, KLF10, CEMIP, MARF1, RABL2A, CTDNEP1,
CLUH, CADPS2, TOP3B, B3GALNT2, MTX1, CLOCK, SHMT2, RBM39, SNX17, ZBTB4, ZC3H12A, DCHS2, HDDC2, ZFHX4, RMDN3, SLC27A4, EHD1, FMNL2, HERPUD1, KIF2A, MOGS, OSR2, AMDHD1, ZNF496, SCAPER,
PRR12, ASAP3, RPRD2, RAB5A, URB1, CCN2, BMP1, STMP1, GALNT13, BRWD1, DCAF12, GALNT14, ADGRE2, PRKCE, CORO1C, CASZ1, JAG2, PSMG3, LRRC17, DOCK1, MAP7D1, IL6ST, WDTC1, SQSTM1, STX8,
RPGRIP1L, TXNL4A, USP12, TSN, QTMAN, ALKBH7, NIPA1, MANBA, PLEKHA3, RUFY2, TGIF2, PLAG1, PPIP5K2, KPNA5, KDM2B, POLR3G, ACSM2B, TSPAN31, RAB6A, POMGNT1, EXD3, SEMA5B, PPP1CA, SEPHS1, ARHGAP6,
C16orf86, CLIP1, LSAMP, E2F8, NFE2L1, HELZ2, TAP1, DOK5, TRAPPC2L, AGFG2, UBOX5, BAIAP2L1, CPS1, NOL3, KCNQ4, LYPLA2, H2BC4, FRMD4B, PIGQ, PTPA, MACROD2, VEGFA, LTN1, HACD1, HOXD11,
CERS5, IGF1R, SNX24, CLPSL2, SEMA4G, HRAS, CDK13, SRP54, ZFTRAF1, SPMIP4, GLI2, MANEAL, XPC, ATG14, STAG3, SUMO2, COL13A1, ZFP36, MSX1, TTC23L, NDST2, BTBD2, BIRC5, RHBDF2, ANXA4,
ITGA1, TAOK2, C17orf67, TM2D3, ELP5, PTCH1, MAP3K12, PRPF39, SDK1, DEAF1, MTA2, KLHDC3, SERPINH1, SMCR8, RNF138, MEF2C, LEKR1, SEZ6, DRC10, DEDD2, PPEF1, HSPA12B, ZNF143, FAM86B1, PFKFB3,
CLN5, SYCE1, SRRM3, FAM81B, KHDRBS1, ZBTB12, AGO2, CCND1, PRIMPOL, TMCO1, HNRNPA2B1, LY6H, TM2D2, SCAMP5, FOXF1, POFUT1, ANXA6, BCAS3, PHF11, FBXO25, PNMT, HIVEP1, MAGIX, LCAT, DDX50,
DPY19L3, NUCB2, COL6A3, IFNAR2, FSTL3, DYNLT2, PITPNB, SRA1, CNOT9, SH3PXD2A, MAP1LC3B, PCMTD1, KCNJ15, MRPL9, FAM241B, PDE1B, ZNF628, CSPG4, COG4, FOXA1, DPYD, PANX2, DHX15, SLC17A7, PTPRD,
TYMS, GINM1, SLC25A11, KLHL22, USP34, CDH2, IRX2-DT, CMTM8, PTPRN, ARHGAP4, CTNNA2, ATP2A3, CHPF, MMP11, PLSCR4, GFRA1, KMT2A, ZSCAN32, PPIA, TPRA1, CACYBP, SP1, MYH7B, IL4I1, ESCO2,
KCTD2, MDK, CAMSAP2, TTC4, SC5D, SPAG7, ELOA, CAPG, DNM1L, MYO1C, MCM4, FIGN, ALKBH5, PDC, CNOT4, AKT1, TAB2, PPP1R9B, STAP2, KDM2A, DONSON, COL24A1, HNRNPF, KIF1C, ZBTB45,
NOP56, TAGLN2, CTTN, COL4A3, BMF, NUP98, B4GALNT1, ADIPOR2, WNT2B, PPP4R2, NTMT1, ZNF133, THBS3, KCNQ2, C2, NMT2, SOBP, ZNF354A, EWSR1, TCF25, UROD, TST, B4GALNT2, SMPD3, PHLDB1,
GPR143, TUBB4B, KAT8, HDAC6, ABHD4, C12orf60, SNCB, ZSWIM9, NBPF1, PODXL, CIAPIN1, EHMT1, CD82, FBXO44, KLHL21, KCTD7, SMIM14, ATP5PF, USP20, THOC7, EPB41, CALHM5, WWC2, TIGD1, OSER1,
WDHD1, URM1, ACHE, NUTF2, CDKN3, GALNT16, NELL1, NR1D2, ADAMTS19, NCAPG2, DESI2, MYG1, MEPCE, TP53INP1, CGRRF1, RNF215, ZNF341, ABCB4, RING1, PIEZO1, VLDLR, PRADC1, REM2, CORO7-PAM16, NOC2L,
UNC13B, CRACR2A, C19orf44, RAB32, TRIM6, ZNF48, APPL1, AP2A1, CDC42BPG, VRTN, TMTC1, ZNF451, CAMLG, SMIM29, ARF4, CSNK2B, TRIOBP, SLC45A4, SMIM1, CYP46A1, CRACR2B, MMP25, MYCL, SSBP2, TRNT1,
SLC75A1, EXOC2, ARPC1A, FGF8, SLC16A6, FBLN1, LHFPL6, ZNF292, ATP6V0C, PTDSS2, VPS53, ACYP1, PTPN18, IFNGR2, EXOSC7, FAAP20, KLF5, CAPN12, SEMA3B, DCUN1D3, AJUBA, STARD7, SLC13A3, EIF4E, VPS13D,
PPARGC1A, TTLL5, MAP4K5, CSTB, CNOT6, PEDS1, DERA, RNF213, CRYGS, IQANK1, RGS12, CLCN6, PRMT2, TRPS1, NOL4L, TP53INP2, NUP210, N4BP2, ZNF200, ATG12, CCT5, CACNA1I, KIF27, C2orf69, ZNF490,
PBX3, TMEM200A, ZFYVE21, PABPC4, CEP19, PSME3IP1, LRP10, TTC6, SYTL2, FSHR, NAB2, NPTX1, ADCY5, DBF4, ELOVL2, PTPRT, EIF3G, ZNF333, MAN1C1, APH1B, DHRS7B, SIX5, EIF4G2, CORO2B, BMI1,
GDE1, FOXRED2, PEX14, MBTPS1, P3H4, EZR, PCNX1, NR2F2, CBX7, SLC16A9, FBXL8, MISO1, FHOD3, NBEAL2, BBC3, PABPC1, ZBTB20, COG5, MMP26, GOLPH3, ARHGEF25, UPP2, ZDHHC13, ENTR1, AK1,
VAV3, DNAJC16, MTSS1, POU4F2, PPP1R12A, NRXN2, NIPSNAP2, PROZ, LEMD2, ITPR2, PGAP4, C1orf122, SVOP, ZNF674, CHD2, NCKAP5, HS2ST1, TRAF3IP3, TCF12, OXSR1, LPCAT4, PPP1R14B, PIP4P2, SEPTIN1, FIBCD1
